Organism: Rattus norvegicus
Source: Gene Ontology annotations
Aspect: molecular function
Evidence codes: IDA direct assay; IEA electronic annotation

Genes annotated directly (1):
- Kcnk3: enables, IDA PMID:9437008; IEA

GO term: open rectifier potassium channel activity
Enables the transmembrane transfer of a potassium ion by an open rectifier voltage-gated channel. An open rectifier current-voltage relationship is one in which the direction of rectification depends on the external potassium ion concentration.
Identifier: GO:0005252
Parent terms: is a voltage-gated potassium channel activity
